Organism: Homo sapiens
Source: Enrichr library Reactome 2022
Set type: genes taking part in a curated pathway
Resource: https://reactome.org/download-data

Genes (10):
AACS, ACSS3, BDH1, BDH2, HMGCL, HMGCLL1, HMGCS2, OXCT1, OXCT2, SOAT1

Gene list: Ketone Body Metabolism R-HSA-74182
